Pathway Commons Protein-Protein Interactions
Organism: Homo sapiens
Source: Harmonizome
Protein-protein interactions from low-throughput or high-throughput studies aggregated by Pathway Commons from the following databases: Reactome, NCI Pathways, PhosphoSite, HumanCyc, HPRD, PANTHER, DIP, BioGRID, IntAct, BIND, Transfac, MiRTarBase, Drugbank, Recon X, Comparative Toxicogenomics Database, and KEGG

PRICKLE4: HNF4A
  prickle homolog 4 (Drosophila). C6ORF49 is a member of the LIM domain protein family (Teufel et al., 2005 [PubMed 15702247]).[supplied by OMIM, Mar 2008] (NCBI Entrez Gene Database, 29964)
C1orf110: APP
  chromosome 1 open reading frame 110.  (NCBI Entrez Gene Database, 339512)
ITGBL1: FYN
  integrin, beta-like 1 (with EGF-like repeat domains). This gene encodes a beta integrin-related protein that is a member of the EGF-like protein family. The encoded protein contains integrin-like cysteine-rich repeats. Alternative splicing results in multiple transcript variants. [provided by RefSeq, Nov 2012] (NCBI Entrez Gene Database, 9358)
PHTF1: HNF4A, HOXB9, ONECUT1
  putative homeodomain transcription factor 1.  (NCBI Entrez Gene Database, 10745)
C19orf26: PKM
  chromosome 19 open reading frame 26.  (NCBI Entrez Gene Database, 255057)
RNASE6: ARR3
  ribonuclease, RNase A family, k6. The protein encoded by this gene is a member of the ribonuclease A superfamily and functions in the urinary tract. The protein has broad-spectrum antimicrobial activity against pathogenic bacteria. [provided by RefSeq, Nov 2014] (NCBI Entrez Gene Database, 6039)
C4orf19: HNF4A
  chromosome 4 open reading frame 19.  (NCBI Entrez Gene Database, 55286)
C6orf47: ENO2, FGFR3, UBC
  chromosome 6 open reading frame 47.  (NCBI Entrez Gene Database, 57827)
C22orf46: APP, SMAD2
  chromosome 22 open reading frame 46.  (NCBI Entrez Gene Database, 79640)
C6orf62: ELAVL1, COXFA4L2
  chromosome 6 open reading frame 62.  (NCBI Entrez Gene Database, 81688)
C1orf131: APP, NRF1, UBC
  chromosome 1 open reading frame 131.  (NCBI Entrez Gene Database, 128061)
GMCL1P1: GAGE2D, GAGE5
  germ cell-less, spermatogenesis associated 1 pseudogene 1. This locus shares a high degree of identity with the multi-exon germ cell-less gene on chromosome 2. Despite its single-exon nature, this chromosome 5 locus contains an open reading frame that could putatively encode a full-length germ cell-less related protein. [provided by RefSeq, Jul 2008] (NCBI Entrez Gene Database, 64396)
C2orf43: HNF4A, UBC
  lipid droplet associated hydrolase.  (NCBI Entrez Gene Database, 60526)
RBMXL3: MMS19, UBC
  RNA binding motif protein, X-linked-like 3.  (NCBI Entrez Gene Database, 139804)
KLHL11: CUL3, NRF1, NUDCD3, RXRB, UBC
  kelch-like family member 11.  (NCBI Entrez Gene Database, 55175)
C16orf13: HNF4A, SORD, UBC
  chromosome 16 open reading frame 13.  (NCBI Entrez Gene Database, 84326)
AKIRIN1: ELAVL1, UBC
  akirin 1.  (NCBI Entrez Gene Database, 79647)
RPUSD1: FOXJ1, NRF1, UBC
  RNA pseudouridylate synthase domain containing 1.  (NCBI Entrez Gene Database, 113000)
ZRANB3: CUL2, HECW2, PCNA, UBC
  zinc finger, RAN-binding domain containing 3.  (NCBI Entrez Gene Database, 84083)
EFCAB11: UBC
  EF-hand calcium binding domain 11.  (NCBI Entrez Gene Database, 90141)
WBSCR28: BAG3
  Williams-Beuren syndrome chromosome region 28.  (NCBI Entrez Gene Database, 135886)
C4orf32: ELAVL1, UBC
  chromosome 4 open reading frame 32.  (NCBI Entrez Gene Database, 132720)
KIAA1143: APP, CEP76
  KIAA1143.  (NCBI Entrez Gene Database, 57456)
MUM1L1: UBC
  melanoma associated antigen (mutated) 1-like 1. This gene encodes a protein which contains a mutated melanoma-associated antigen 1 domain. Proteins which contain mutated antigens are expressed at high levels on certain types of cancers. Multiple alternatively spliced variants, encoding the same protein, have been identified. [provided by RefSeq, Sep 2011] (NCBI Entrez Gene Database, 139221)
C4orf3: NRF1
  chromosome 4 open reading frame 3.  (NCBI Entrez Gene Database, 401152)
RABGAP1L: GABARAPL1, MAP1LC3A, RAB13, RAB34, RAB36, RABGAP1
  RAB GTPase activating protein 1-like.  (NCBI Entrez Gene Database, 9910)
KIAA1147: UBC
  KIAA1147.  (NCBI Entrez Gene Database, 57189)
SLCO2B1: APP
  solute carrier organic anion transporter family, member 2B1. This locus encodes a member of the organic anion-transporting polypeptide family of membrane proteins. The protein encoded by this locus may function in regulation of placental uptake of sulfated steroids. Alternatively spliced transcript variants have been described. [provided by RefSeq, Nov 2010] (NCBI Entrez Gene Database, 11309)
C3orf36: APP
  chromosome 3 open reading frame 36.  (NCBI Entrez Gene Database, 80111)
COX19: UBC
  COX19 cytochrome c oxidase assembly factor. COX19 encodes a cytochrome c oxidase (COX)-assembly protein. The S. cerevisiae Cox19 protein may play a role in metal transport to the mitochondrial intermembrane space and assembly of complex IV of the mitochondrial respiratory chain (Sacconi et al., 2005 [PubMed 16212937]).[supplied by OMIM, Mar 2008] (NCBI Entrez Gene Database, 90639)
